Disease: Craniofacial Microsomia 2
Species: Rattus norvegicus
Database: Rat Genome Database disease ontology annotations
Description: A craniofacial microsomia caused by homozygous or heterozygous mutation in the FOXI3 gene on chromosome 2p11.
Identifier: DOID:9007962
Synonyms: CFM2; FOXI3-RELATED CONDITION
Parent terms: is a Mandibulofacial Dysostosis
Evidence codes: ISO sequence orthology

Genes annotated directly (1):
- Foxi3 (forkhead box I3): ISO from OMIM; ISO from ClinVar PMID:25741868
